Organism: Homo sapiens
Source: KEA3, PIPs library
Content: binding partners predicted by PIPs

Interacting proteins (18):
B2M, CSK, CYTH4, HCLS1, KPNA2, PLEK, PSEN1, PSMA4, PSMA6, PSMA7, SMAD2, SMAD3, STAT1, STAT6, TCF3, TYK2, VAV1, WAS

Kinase: PIK3CD (phosphatidylinositol-4,5-bisphosphate 3-kinase catalytic subunit delta)
